GO term: L-threonine 3-dehydrogenase activity
Species: Drosophila melanogaster
Database: Gene Ontology annotations
Description: Catalysis of the reaction: L-threonine + NAD+ = (2S)-2-amino-3-oxobutanoate + NADH + H+.
Identifier: GO:0008743
Parent terms: is a oxidoreductase activity, acting on the CH-OH group of donors, NAD or NADP as acceptor
Aspect: molecular function
Evidence codes: IBA biological aspect of ancestor; IEA electronic annotation; ISS sequence or structural similarity

Genes annotated directly (1):
- Tdh (L-threonine dehydrogenase): enables, IEA; ISS; IBA
